deoxynucleotide transport
Bos taurus, Gene Ontology annotations

The directed movement of a deoxynucleotide, a deoxyribonucleoside in ester linkage to phosphate, commonly at the 5' position of deoxyribose, into, out of or within a cell.

Identifier: GO:0030302
Parent terms: is a nucleotide transport; is a carbohydrate derivative transport
Aspect: biological process
Evidence codes: ISS sequence or structural similarity

Shown not to apply (1):
- SLC25A19 (solute carrier family 25 member 19): involved in, ISS
